SMAD9 (SMAD family member 9)
Homo sapiens, DoRothEA, low-confidence levels D and E

Confidence scale: A (highest, curated) to E (lowest, predicted from motifs or co-expression)

Confidence E, positive mode of regulation (332):
PDZD4, FBXO30, WWC2, FEZ1, RUNX1T1, HSD17B11, HEY1, CYB561D2, GEM, MBD5, ITGA1, SBSPON, PABPC5, FBXL2, SORBS3, PYGO1, PRIMA1, ABI2, EML1, PDE3A, FRMD3, CALD1, PREX2, LTBP1, ID2,
ANO5, PHLDB2, PSIP1, WTIP, SELP, KLHL42, TBC1D1, RCAN2, ZNF471, EID1, DCBLD2, TDRD10, RGMB, LRIG1, HDAC9, DIP2C, NALF1, TCTN1, CLIP3, KCNQ4, LIFR, ZC3H12B, FRY, CCDC50, DNPH1,
RBPMS, KIF3C, PTPRQ, DCLK2, COL8A1, CRIM1, TTC7B, DTX3, C3orf70, NR2F2, DPYSL2, FZD1, MYOM1, ARB2A, MYRIP, FER, SESTD1, SRGAP2C, ARMCX1, RNF180, DYNC2H1, FAM20B, DGKG, SAMD11, MINDY2,
PRICKLE2, TSHZ3, KCTD15, ERG, PNMA2, CACNA2D1, PXK, KATNAL1, NPDC1, PYCARD, LRCH1, LIMS2, CPLANE1, BMPR2, AMOTL1, PLCE1, EIF5A2, ARHGAP29, ZEB1, BMPR1A, ZNF34, SH3BP1, NBEA, NUDT10, CCDC149,
PGM5, RYR2, SMURF2, PARD3B, BMPR1B, PKD2, PKP4, PABPC4L, TMEM47, NAB1, LRCH2, PRKD1, EPHA3, STON1, TTBK2, CZIB, AP1S2, CEP112, ENAH, ADCY4, TACC1, RBMS3, RPS6KA6, ATP11C, PIK3C2A,
IL6ST, DZIP1, CADPS2, SPART, CLIC2, ESPL1, RFTN2, SPRED1, NLGN4X, PTBP2, SACS, PIWIL4, TLCD4, KL, DDR2, C9orf40, CYYR1, MAGI2, EVC, TMEM268, PDE8B, SEC61A1, EBF1, HECTD2, ENO1,
DPYSL3, FEN1, DSTN, CBX7, GPC4, RHOJ, JAM2, GALNT18, AKT3, GUCY1B1, ZCCHC14, PTK2, JAM3, NTRK3, LAYN, EFEMP2, ANO6, ARHGEF25, MSRB3, SOBP, NPR2, GNB4, YAP1, ZBTB10, CEP126,
MICU3, MCC, ZNF532, HMBS, PGR, ZMYND11, ZNF25, CTTNBP2, HABP4, RGS7BP, KCNT2, STXBP1, DNAL1, RASSF8, FGF2, KLHL23, PDE5A, FAT4, LRCH3, TMOD2, MITF, CACNA1C, REEP1, ZNF512, PLCB4,
TIMM13, JMY, CACNA2D2, HMCN1, IMP3, DACT3, ITPR1, MTURN, FGF13, SHE, USP12, KCNN3, KANK2, DENND5A, TRPC1, ABCC9, SPIN1, PDE10A, FERMT2, MPDZ, KCTD12, GPRASP2, BEND7, FYCO1, DTNA,
CFL2, GPRASP1, IGF1R, DENND5B, NFYB, LMOD1, CHD5, GPM6B, PHLPP2, ADCY2, KIAA1614, ITGA9, FZD7, NECAB1, DIXDC1, GJC1, CTBP2, TCEAL2, NEGR1, SDC2, TTC28, GARRE1, SMAD6, GPM6A, DMD,
NPY1R, PRKACB, LIMCH1, SPOP, JHY, PLSCR4, EPB41L3, SGCB, KIF7, SULT1C4, SAMD4A, CAMTA1, CNTN4, CRMP1, ADAMTSL3, BMERB1, NATD1, CAPN1, HERC5, CNRIP1, IRAG1, SGCE, SLC22A17, APBB1, TULP3,
MTARC2, ID4, CNTLN, POPDC1, CYP2U1, ARHGAP6, MRAS, COL4A5, BNC2, RBMS2, UBE2Q2, SGIP1, ZNF677, TTLL7, CFAP36, USP47, LPP, LCA5, FAM13C, LIN7A, DNAJC18, ARHGEF26, THSD7A, C22orf39, LDB2,
PLCB1, TUFM, PLCL1, SSBP2, CNOT6L, SORBS2, MAP2, CIBAR1, TNS1, MFHAS1, BHMT2, CEP85L, RGS9, ARHGEF17, STX2, TMOD1, TMTC1, CPNE8, PPP1R12A, SMAD7, IRAK1, RGS5, DOCK11, CDC42BPA, SGTB,
SEPTIN7, ANGPT1, OCA2, PHC1, TSPAN2, FRZB, CDS2
